Organism: Mus musculus
Source: miEAA, miRBase Seed family mature

microRNAs (1):
mmu-miR-219c-3p

microRNA set: GAGAAUU
